# alpha-amino acid metabolic process

Organism: Homo sapiens
Source: Harmonizome dataset GO Biological Process Annotations 2025
Set type: biological process
Association: gene-biological process associations from curated gene annotations
Measurement: association by literature curation

The chemical reactions and pathways involving an alpha-amino acid. (Gene Ontology, GO_1901605)

Genes (28):
- AADAT (aminoadipate aminotransferase)
- ALDH6A1 (aldehyde dehydrogenase 6 family member A1)
- ART4 (ADP-ribosyltransferase 4 (inactive) (Dombrock blood group))
- ASL (argininosuccinate lyase)
- ASS1 (argininosuccinate synthase 1)
- CDO1 (cysteine dioxygenase type 1)
- DAOA (D-amino acid oxidase activator)
- DDAH1 (dimethylarginine dimethylaminohydrolase 1)
- DDAH2 (DDAH family member 2, ADMA-independent)
- DPEP1 (dipeptidase 1)
- GCLC (glutamate-cysteine ligase catalytic subunit)
- GNMT (glycine N-methyltransferase)
- KMO (kynurenine 3-monooxygenase)
- KYAT1 (kynurenine aminotransferase 1)
- KYAT3 (kynurenine aminotransferase 3)
- LDLR (low density lipoprotein receptor)
- LOC102724560 (cystathionine beta-synthase like)
- MMUT (methylmalonyl-CoA mutase)
- MTHFD1 (methylenetetrahydrofolate dehydrogenase, cyclohydrolase and formyltetrahydrofolate synthetase 1)
- MTHFR (methylenetetrahydrofolate reductase)
- MTR (5-methyltetrahydrofolate-homocysteine methyltransferase)
- MTRR (5-methyltetrahydrofolate-homocysteine methyltransferase reductase)
- NOX4 (NADPH oxidase 4)
- PM20D1 (peptidase M20 domain containing 1)
- SLC25A2 (solute carrier family 25 member 2)
- SLC39A8 (solute carrier family 39 member 8)
- SRR (serine racemase)
- VSIG2 (V-set and immunoglobulin domain containing 2)

Link: http://amigo.geneontology.org/amigo/term/GO:1901605
